activation of meiosis
Sus scrofa, Gene Ontology annotations

Any process that starts the inactive process of meiosis.

Identifier: GO:0090427
Parent terms: is a positive regulation of meiotic nuclear division
Child terms with annotated genes: activation of meiosis involved in egg activation (1)
Aspect: biological process
Evidence codes: IBA biological aspect of ancestor; IEA electronic annotation

Genes annotated directly (1):
- STRA8 (stimulated by retinoic acid 8): involved in, IBA; IEA

Further genes annotated to more specific terms (1):
- NPR2 (natriuretic peptide receptor 2)
